Myotis welwitschii: curated Gene Ontology annotations
Source: UniProt-GOA
Evidence codes: ISS sequence or structural similarity

mitochondrial inner membrane (cellular component, GO:0005743)
- MT-CYB (Cytochrome b): located in, ISS
